Organism: Mus musculus
Source: TFLink, small-scale evidence

Targets (2):
- Vegfa (vascular endothelial growth factor A): inferred by curator [TRRUST]; PMID 29087512, 20453883
- Ccnd1 (cyclin D1): inferred by curator [TRRUST]; PMID 29087512, 20940258, 18757415

Transcription factor: Hexim1 (hexamethylene bis-acetamide inducible 1)
